Organism: Xenopus tropicalis
Source: Gene Ontology annotations
Aspect: molecular function
Evidence codes: IBA biological aspect of ancestor; IEA electronic annotation

Genes annotated directly (1):
- mocs3 (molybdenum cofactor synthesis 3): enables, IEA; IBA

Genes annotated directly: enables, IEA (13):
- rev1 (REV1, DNA directed polymerase)
- polm (DNA polymerase mu)
- ctu1 (cytosolic thiouridylase subunit 1)
- ctu2 (cytosolic thiouridylase subunit 2)
- polb (polymerase (DNA directed), beta)
- trnt1 (tRNA nucleotidyl transferase, CCA-adding, 1)
- tut7 (terminal uridylyl transferase 7)
- tut4 (terminal uridylyl transferase 4)
- papola (poly(A) polymerase alpha)
- nmnat1 (nicotinamide nucleotide adenylyltransferase 1)
- papolg (poly(A) polymerase gamma)
- poll (polymerase (DNA) lambda)
- dntt (DNA nucleotidylexotransferase)

Genes annotated directly: enables, IBA (5):
- LOC100497952 (threonylcarbamoyl-AMP synthase)
- LOC100498107 (uncharacterized LOC100498107)
- LOC108648340
- satpa (succinate-acetate transporter protein gene a)
- yrdc (yrdC N6-threonylcarbamoyltransferase domain containing)

Further genes annotated to more specific terms (91):
- cds1 (CDP-diacylglycerol synthase 1)
- cds2 (CDP-diacylglycerol synthase 2)
- cgas (cyclic GMP-AMP synthase)
- cmas (cytidine monophosphate N-acetylneuraminic acid synthetase)
- coasy (Coenzyme A synthase)
- crppa (CDP-L-ribitol pyrophosphorylase A)
- fhit (fragile histidine triad)
- ficd (FIC domain containing)
- flad1 (flavin adenine dinucleotide synthetase 1)
- fpgtl (fucose-1-phosphate guanylyltransferase like)
- galt (galactose-1-phosphate uridylyltransferase)
- gdpgp1 (GDP-D-glucose phosphorylase 1)
- gmppb (GDP-mannose pyrophosphorylase B)
- gphn (gephyrin)
- kars1 (lysyl-tRNA synthetase 1)
- LOC101734517 (uncharacterized LOC101734517)
- LOC105945465 (probable DNA polymerase)
- LOC108647426 (uncharacterized LOC108647426)
- LOC116406901 (uncharacterized LOC116406901)
- LOC116407696 (uncharacterized LOC116407696)
- LOC116408836 (uncharacterized LOC116408836)
- LOC116409665 (uncharacterized LOC116409665)
- LOC116409826 (uncharacterized LOC116409826)
- LOC116410219 (uncharacterized LOC116410219)
- LOC116410499
- LOC116410834 (uncharacterized LOC116410834)
- mtpap (mitochondrial poly(A) polymerase)
- nedd4 (NEDD4 E3 ubiquitin protein ligase)
- nmnat2 (nicotinamide nucleotide adenylyltransferase 2)
- papss1 (3'-phosphoadenosine 5'-phosphosulfate synthase 1)
- papss2 (3'-phosphoadenosine 5'-phosphosulfate synthase 2)
- pcyt1a (phosphate cytidylyltransferase 1A, choline)
- pcyt1b (phosphate cytidylyltransferase 1B, choline)
- pcyt2 (phosphate cytidylyltransferase 2, ethanolamine)
- pnpt1
- pola1 (polymerase (DNA directed), alpha 1, catalytic subunit)
- pold1 (polymerase (DNA directed), delta 1, catalytic subunit)
- pold3 (polymerase (DNA-directed), delta 3, accessory subunit)
- pole (polymerase (DNA directed), epsilon, catalytic subunit)
- polg (polymerase (DNA) gamma, catalytic subunit)
- polh (polymerase (DNA directed), eta)
- poli (polymerase (DNA directed) iota)
- polk (polymerase (DNA directed) kappa)
- poln (polymerase (DNA directed) nu)
- polq (polymerase (DNA directed), theta)
- polr1a (polymerase (RNA) I polypeptide A)
- polr1b (polymerase (RNA) I polypeptide B)
- polr1c (RNA polymerase I and III subunit C)
- polr1d.2 (RNA polymerase I and III subunit D, gene 2)
- polr1h (RNA polymerase I subunit H)
- polr2a (RNA polymerase II subunit A)
- polr2b (polymerase (RNA) II (DNA directed) polypeptide B, 140kDa)
- polr2c (polymerase (RNA) II (DNA directed) polypeptide C, 33kDa)
- polr2e (polymerase (RNA) II (DNA directed) polypeptide E, 25kDa)
- polr2f (polymerase (RNA) II subunit F)
- polr2h (polymerase (RNA) II subunit H)
- polr2i (polymerase (RNA) II subunit I)
- polr2j (polymerase (RNA) II (DNA directed) polypeptide J, 13.3kDa)
- polr2k (polymerase (RNA) II subunit K)
- polr2l (RNA polymerase II, I and III subunit L gene 1)
- polr2l.2 (polymerase (RNA) II (DNA directed) polypeptide L, 7.6kDa, gene 2)
- polr3a (polymerase (RNA) III (DNA directed) polypeptide A, 155kDa)
- polr3b (polymerase (RNA) III (DNA directed) polypeptide B)
- polr3d (polymerase (RNA) III (DNA directed) polypeptide D, 44kDa)
- polr3h (polymerase (RNA) III (DNA directed) polypeptide H (22.9kD))
- polr3k (polymerase (RNA) III (DNA directed) polypeptide K, 12.3 kDa)
- polrmt (polymerase (RNA) mitochondrial (DNA directed))
- prim1 (DNA primase subunit 1)
- primpol (primase and DNA directed polymerase)
- rbp1 (retinol binding protein 1)
- rev3l (REV3 like, DNA directed polymerase zeta catalytic subunit)
- rngtt (RNA guanylyltransferase and 5'-phosphatase)
- rtl1 (transposon Tf2-1 polyprotein)
- sirt5 (sirtuin 5)
- tamm41 (TAM41 mitochondrial translocator assembly and maintenance homolog)
- tent2
- tent4b
- tent5a
- tent5b
- tent5c
- tent5d
- tep1 (telomerase associated protein 1)
- terf1 (telomeric repeat binding factor (NIMA-interacting) 1)
- terf2 (telomeric repeat binding factor 2)
- tert (telomerase reverse transcriptase)
- thg1l (tRNA-histidine guanylyltransferase 1-like)
- tut1 (terminal uridylyl transferase 1, U6 snRNA-specific)
- uap1 (UDP-N-acetylglucosamine pyrophosphorylase 1)
- uap1l1 (UDP-N-acetylglucosamine pyrophosphorylase 1 like 1)
- ugp2 (UDP-glucose pyrophosphorylase 2)
- yrdcl (yrdC N6-threonylcarbamoyltransferase domain containing like)

GO term: nucleotidyltransferase activity
Catalysis of the transfer of a nucleotidyl group from one compound (donor) to another (acceptor).
Identifier: GO:0016779
Parent terms: is a transferase activity, transferring phosphorus-containing groups
Child terms with annotated genes: polyribonucleotide nucleotidyltransferase activity (1); deoxycytidyl transferase activity (1); DNA polymerase activity (32); L-threonylcarbamoyladenylate synthase activity (5); adenylyltransferase activity (21); cytidylyltransferase activity (9); guanylyltransferase activity (7); uridylyltransferase activity (7); RNA polymerase activity (25); cyclic GMP-AMP synthase activity (1)
